Organism: Homo sapiens
Source: miEAA, GO Annotations indirect mature

microRNAs (441):
hsa-let-7a-5p, hsa-let-7b-5p, hsa-let-7c-5p, hsa-let-7d-5p, hsa-let-7e-5p, hsa-let-7f-5p, hsa-let-7g-5p, hsa-let-7i-5p, hsa-miR-1-3p, hsa-miR-100-3p, hsa-miR-100-5p, hsa-miR-101-3p, hsa-miR-106b-3p, hsa-miR-106b-5p, hsa-miR-10a-5p, hsa-miR-10b-5p, hsa-miR-1199-3p, hsa-miR-1205, hsa-miR-1206, hsa-miR-1225-3p, hsa-miR-1226-3p, hsa-miR-1227-3p, hsa-miR-1228-3p, hsa-miR-1229-3p, hsa-miR-1233-5p,
hsa-miR-124-5p, hsa-miR-1257, hsa-miR-125a-3p, hsa-miR-125b-5p, hsa-miR-1265, hsa-miR-1266-5p, hsa-miR-1268a, hsa-miR-1268b, hsa-miR-127-3p, hsa-miR-1277-5p, hsa-miR-1281, hsa-miR-1286, hsa-miR-1290, hsa-miR-1295b-5p, hsa-miR-1298-5p, hsa-miR-1301-3p, hsa-miR-1304-3p, hsa-miR-1306-5p, hsa-miR-132-5p, hsa-miR-1323, hsa-miR-1343-3p, hsa-miR-135a-3p, hsa-miR-136-3p, hsa-miR-136-5p, hsa-miR-140-5p,
hsa-miR-141-3p, hsa-miR-142-5p, hsa-miR-143-3p, hsa-miR-143-5p, hsa-miR-144-3p, hsa-miR-1468-3p, hsa-miR-146a-5p, hsa-miR-147a, hsa-miR-148a-3p, hsa-miR-148b-3p, hsa-miR-149-5p, hsa-miR-152-3p, hsa-miR-153-3p, hsa-miR-155-5p, hsa-miR-1587, hsa-miR-15a-5p, hsa-miR-15b-3p, hsa-miR-15b-5p, hsa-miR-16-5p, hsa-miR-17-3p, hsa-miR-181a-5p, hsa-miR-182-5p, hsa-miR-1827, hsa-miR-183-5p, hsa-miR-184,
hsa-miR-186-5p, hsa-miR-18a-3p, hsa-miR-18a-5p, hsa-miR-1908-3p, hsa-miR-190a-3p, hsa-miR-1910-3p, hsa-miR-1911-3p, hsa-miR-1912-3p, hsa-miR-193b-3p, hsa-miR-196a-3p, hsa-miR-1976, hsa-miR-200a-3p, hsa-miR-200c-3p, hsa-miR-203a-3p, hsa-miR-203a-5p, hsa-miR-205-5p, hsa-miR-2053, hsa-miR-2054, hsa-miR-20b-3p, hsa-miR-21-5p, hsa-miR-211-5p, hsa-miR-2114-3p, hsa-miR-2114-5p, hsa-miR-214-3p, hsa-miR-214-5p,
hsa-miR-219b-3p, hsa-miR-219b-5p, hsa-miR-221-5p, hsa-miR-222-3p, hsa-miR-223-5p, hsa-miR-2276-3p, hsa-miR-23a-5p, hsa-miR-23b-3p, hsa-miR-23b-5p, hsa-miR-24-3p, hsa-miR-2467-3p, hsa-miR-2682-3p, hsa-miR-26a-5p, hsa-miR-26b-5p, hsa-miR-27a-3p, hsa-miR-27a-5p, hsa-miR-27b-3p, hsa-miR-27b-5p, hsa-miR-296-3p, hsa-miR-297, hsa-miR-29a-3p, hsa-miR-29b-3p, hsa-miR-29c-3p, hsa-miR-302f, hsa-miR-3065-3p,
hsa-miR-30a-3p, hsa-miR-30a-5p, hsa-miR-30b-5p, hsa-miR-30c-5p, hsa-miR-30d-3p, hsa-miR-30d-5p, hsa-miR-30e-3p, hsa-miR-30e-5p, hsa-miR-3121-3p, hsa-miR-3147, hsa-miR-3149, hsa-miR-3160-3p, hsa-miR-3161, hsa-miR-3163, hsa-miR-3167, hsa-miR-3190-5p, hsa-miR-3194-3p, hsa-miR-32-5p, hsa-miR-320a-3p, hsa-miR-323b-5p, hsa-miR-335-3p, hsa-miR-335-5p, hsa-miR-338-5p, hsa-miR-339-5p, hsa-miR-34a-5p,
hsa-miR-34c-5p, hsa-miR-361-5p, hsa-miR-3611, hsa-miR-3612, hsa-miR-3617-3p, hsa-miR-3619-5p, hsa-miR-362-5p, hsa-miR-3620-3p, hsa-miR-3620-5p, hsa-miR-3622a-5p, hsa-miR-3662, hsa-miR-3664-3p, hsa-miR-367-5p, hsa-miR-3688-3p, hsa-miR-369-3p, hsa-miR-3692-5p, hsa-miR-371a-3p, hsa-miR-371a-5p, hsa-miR-371b-5p, hsa-miR-373-5p, hsa-miR-374a-3p, hsa-miR-374a-5p, hsa-miR-374b-5p, hsa-miR-375-3p, hsa-miR-377-3p,
hsa-miR-377-5p, hsa-miR-378j, hsa-miR-383-3p, hsa-miR-383-5p, hsa-miR-3911, hsa-miR-3926, hsa-miR-3929, hsa-miR-409-3p, hsa-miR-410-3p, hsa-miR-410-5p, hsa-miR-421, hsa-miR-425-5p, hsa-miR-4252, hsa-miR-4257, hsa-miR-4259, hsa-miR-4267, hsa-miR-4269, hsa-miR-4272, hsa-miR-4279, hsa-miR-4282, hsa-miR-4284, hsa-miR-4286, hsa-miR-4292, hsa-miR-4300, hsa-miR-4308,
hsa-miR-431-5p, hsa-miR-4310, hsa-miR-433-5p, hsa-miR-4421, hsa-miR-4423-5p, hsa-miR-4433a-3p, hsa-miR-4433b-3p, hsa-miR-4437, hsa-miR-4438, hsa-miR-4446-5p, hsa-miR-4458, hsa-miR-4462, hsa-miR-4478, hsa-miR-448, hsa-miR-4485-5p, hsa-miR-4487, hsa-miR-4500, hsa-miR-4503, hsa-miR-4510, hsa-miR-4517, hsa-miR-4518, hsa-miR-4537, hsa-miR-4645-3p, hsa-miR-4662a-5p, hsa-miR-4670-3p,
hsa-miR-4672, hsa-miR-4674, hsa-miR-4683, hsa-miR-4695-5p, hsa-miR-4698, hsa-miR-4708-5p, hsa-miR-4709-5p, hsa-miR-4710, hsa-miR-4714-3p, hsa-miR-4722-3p, hsa-miR-4722-5p, hsa-miR-4732-3p, hsa-miR-4733-3p, hsa-miR-4735-5p, hsa-miR-4749-3p, hsa-miR-4753-5p, hsa-miR-4755-5p, hsa-miR-4764-5p, hsa-miR-4768-3p, hsa-miR-4770, hsa-miR-4775, hsa-miR-4793-5p, hsa-miR-4794, hsa-miR-4795-3p, hsa-miR-4804-5p,
hsa-miR-484, hsa-miR-485-5p, hsa-miR-491-5p, hsa-miR-494-3p, hsa-miR-494-5p, hsa-miR-5006-3p, hsa-miR-500b-5p, hsa-miR-501-5p, hsa-miR-5011-5p, hsa-miR-504-5p, hsa-miR-505-3p, hsa-miR-505-5p, hsa-miR-5093, hsa-miR-510-5p, hsa-miR-511-3p, hsa-miR-515-5p, hsa-miR-5189-3p, hsa-miR-518f-3p, hsa-miR-5191, hsa-miR-5193, hsa-miR-519d-5p, hsa-miR-519e-5p, hsa-miR-543, hsa-miR-548a-3p, hsa-miR-548aa,
hsa-miR-548ae-3p, hsa-miR-548ah-3p, hsa-miR-548aj-3p, hsa-miR-548aj-5p, hsa-miR-548am-3p, hsa-miR-548ap-3p, hsa-miR-548aq-3p, hsa-miR-548ar-3p, hsa-miR-548as-3p, hsa-miR-548at-3p, hsa-miR-548at-5p, hsa-miR-548aw, hsa-miR-548ay-3p, hsa-miR-548az-3p, hsa-miR-548az-5p, hsa-miR-548c-3p, hsa-miR-548e-3p, hsa-miR-548f-3p, hsa-miR-548f-5p, hsa-miR-548g-5p, hsa-miR-548j-3p, hsa-miR-548n, hsa-miR-548o-3p, hsa-miR-548p, hsa-miR-548s,
hsa-miR-548t-3p, hsa-miR-548t-5p, hsa-miR-548x-3p, hsa-miR-548x-5p, hsa-miR-551a, hsa-miR-551b-3p, hsa-miR-552-5p, hsa-miR-556-5p, hsa-miR-558, hsa-miR-5582-3p, hsa-miR-5583-3p, hsa-miR-5587-5p, hsa-miR-5588-3p, hsa-miR-5591-5p, hsa-miR-561-3p, hsa-miR-564, hsa-miR-567, hsa-miR-569, hsa-miR-5690, hsa-miR-5691, hsa-miR-5692a, hsa-miR-5692b, hsa-miR-5692c, hsa-miR-5695, hsa-miR-570-3p,
hsa-miR-5700, hsa-miR-5701, hsa-miR-574-5p, hsa-miR-582-5p, hsa-miR-583, hsa-miR-584-5p, hsa-miR-587, hsa-miR-590-3p, hsa-miR-590-5p, hsa-miR-599, hsa-miR-607, hsa-miR-6071, hsa-miR-6078, hsa-miR-6083, hsa-miR-6086, hsa-miR-6088, hsa-miR-6089, hsa-miR-6127, hsa-miR-6129, hsa-miR-6130, hsa-miR-6133, hsa-miR-615-3p, hsa-miR-616-5p, hsa-miR-619-5p, hsa-miR-627-5p,
hsa-miR-632, hsa-miR-633, hsa-miR-634, hsa-miR-640, hsa-miR-644a, hsa-miR-6499-3p, hsa-miR-650, hsa-miR-6501-5p, hsa-miR-6502-3p, hsa-miR-6504-3p, hsa-miR-6506-5p, hsa-miR-6511a-5p, hsa-miR-660-3p, hsa-miR-664a-5p, hsa-miR-665, hsa-miR-671-5p, hsa-miR-6715b-5p, hsa-miR-6726-5p, hsa-miR-6727-3p, hsa-miR-6728-3p, hsa-miR-6740-3p, hsa-miR-6742-3p, hsa-miR-6747-3p, hsa-miR-6749-3p, hsa-miR-6760-5p,
hsa-miR-6762-3p, hsa-miR-6765-3p, hsa-miR-6768-5p, hsa-miR-6769a-3p, hsa-miR-6771-3p, hsa-miR-6778-3p, hsa-miR-6778-5p, hsa-miR-6781-3p, hsa-miR-6783-3p, hsa-miR-6789-3p, hsa-miR-6790-3p, hsa-miR-6791-3p, hsa-miR-6791-5p, hsa-miR-6802-3p, hsa-miR-6805-3p, hsa-miR-6821-3p, hsa-miR-6821-5p, hsa-miR-6823-3p, hsa-miR-6829-3p, hsa-miR-6836-3p, hsa-miR-6838-3p, hsa-miR-6839-5p, hsa-miR-6840-3p, hsa-miR-6852-5p, hsa-miR-6853-3p,
hsa-miR-6853-5p, hsa-miR-6865-3p, hsa-miR-6867-5p, hsa-miR-6872-3p, hsa-miR-6873-5p, hsa-miR-6882-5p, hsa-miR-6884-5p, hsa-miR-6888-5p, hsa-miR-6890-3p, hsa-miR-7-5p, hsa-miR-7151-3p, hsa-miR-7152-3p, hsa-miR-7157-5p, hsa-miR-7159-5p, hsa-miR-744-3p, hsa-miR-744-5p, hsa-miR-769-5p, hsa-miR-7845-5p, hsa-miR-7851-3p, hsa-miR-7855-5p, hsa-miR-7977, hsa-miR-8060, hsa-miR-8063, hsa-miR-8073, hsa-miR-8076,
hsa-miR-8081, hsa-miR-8485, hsa-miR-873-5p, hsa-miR-876-5p, hsa-miR-877-5p, hsa-miR-889-5p, hsa-miR-920, hsa-miR-92a-3p, hsa-miR-92b-3p, hsa-miR-93-3p, hsa-miR-937-5p, hsa-miR-939-3p, hsa-miR-942-5p, hsa-miR-944, hsa-miR-96-5p, hsa-miR-98-5p

microRNA set: cell redox homeostasis (GO:0045454)
